Organism: Homo sapiens
Source: Harmonizome dataset NURSA Protein Complexes
Set type: protein complex
Association: protein-protein complex associations by identification of protein in complex recovered using IP-MS
Measurement: protein complex by immuno-precipitation followed by mass spectrometry

Genes (107):
- RPL23A (ribosomal protein L23a)
- PFKP (phosphofructokinase, platelet)
- CHRAC1 (chromatin accessibility complex subunit 1)
- HSP90B1 (heat shock protein 90 beta family member 1)
- DDX39A (DExD-box helicase 39A)
- TP53BP1 (tumor protein p53 binding protein 1)
- IVL (involucrin)
- ANXA2 (annexin A2)
- IGFBP3 (insulin like growth factor binding protein 3)
- FHL3 (four and a half LIM domains 3)
- SF3B3 (splicing factor 3b subunit 3)
- TSC1 (TSC complex subunit 1)
- TUBA1C (tubulin alpha 1c)
- CPSF6 (cleavage and polyadenylation specific factor 6)
- TUBB2A (tubulin beta 2A class IIa)
- CAPZB (capping actin protein of muscle Z-line subunit beta)
- ACTN4 (actinin alpha 4)
- RFX7 (regulatory factor X7)
- TPI1 (triosephosphate isomerase 1)
- RUVBL1 (RuvB like AAA ATPase 1)
- SFPQ (splicing factor proline and glutamine rich)
- PCBP1 (poly(rC) binding protein 1)
- DSP (desmoplakin)
- HNRNPM (heterogeneous nuclear ribonucleoprotein M)
- PRDX2 (peroxiredoxin 2)
- XPO4 (exportin 4)
- EEF1A1 (eukaryotic translation elongation factor 1 alpha 1)
- VIM (vimentin)
- NUMA1 (nuclear mitotic apparatus protein 1)
- RUVBL2 (RuvB like AAA ATPase 2)
- TUBB (tubulin beta class I)
- TOP2A (DNA topoisomerase II alpha)
- ELOC (elongin C)
- YWHAZ (tyrosine 3-monooxygenase/tryptophan 5-monooxygenase activation protein zeta)
- GAPDH (glyceraldehyde-3-phosphate dehydrogenase)
- DDX3Y (DEAD-box helicase 3 Y-linked)
- MSH2 (mutS homolog 2)
- USP28 (ubiquitin specific peptidase 28)
- SERPINB13 (serpin family B member 13)
- EPRS1 (glutamyl-prolyl-tRNA synthetase 1)
- HSP90AA1 (heat shock protein 90 alpha family class A member 1)
- DYNLL2 (dynein light chain LC8-type 2)
- HSPA1L (heat shock protein family A (Hsp70) member 1 like)
- SYNE2 (spectrin repeat containing nuclear envelope protein 2)
- GALNT10 (polypeptide N-acetylgalactosaminyltransferase 10)
- TUBB4B (tubulin beta 4B class IVb)
- TCOF1 (treacle ribosome biogenesis factor 1)
- TUBA1B (tubulin alpha 1b)
- C1QBP (complement C1q binding protein)
- TCERG1 (transcription elongation regulator 1)
- DDX46 (DEAD-box helicase 46)
- KLC3 (kinesin light chain 3)
- CPEB3 (cytoplasmic polyadenylation element binding protein 3)
- HSPA8 (heat shock protein family A (Hsp70) member 8)
- ACTG1 (actin gamma 1)
- EEF1A2 (eukaryotic translation elongation factor 1 alpha 2)
- CYP2J2 (cytochrome P450 family 2 subfamily J member 2)
- CUL2 (cullin 2)
- RARS1 (arginyl-tRNA synthetase 1)
- SEPTIN9 (septin 9)
- CKM (creatine kinase, M-type)
- HSD17B4 (hydroxysteroid 17-beta dehydrogenase 4)
- LDHA (lactate dehydrogenase A)
- HNRNPUL2 (heterogeneous nuclear ribonucleoprotein U like 2)
- ANXA1 (annexin A1)
- PCBP2 (poly(rC) binding protein 2)
- DYNLL1 (dynein light chain LC8-type 1)
- UBA52 (ubiquitin A-52 residue ribosomal protein fusion product 1)
- LMNA (lamin A/C)
- ACTB (actin beta)
- PARP1 (poly(ADP-ribose) polymerase 1)
- SERPINB3 (serpin family B member 3)
- ACTBL2 (actin beta like 2)
- ENO3 (enolase 3)
- DDB1 (damage specific DNA binding protein 1)
- ENO1 (enolase 1)
- ARID4B (AT-rich interaction domain 4B)
- EEF1G (eukaryotic translation elongation factor 1 gamma)
- NR1H4 (nuclear receptor subfamily 1 group H member 4)
- H4C16 (H4 histone 16)
- KIF23 (kinesin family member 23)
- H2AC8 (H2A clustered histone 8)
- HSPA1B (heat shock protein family A (Hsp70) member 1B)
- TSC2 (TSC complex subunit 2)
- CEP97 (centrosomal protein 97)
- HSP90AB1 (heat shock protein 90 alpha family class B member 1)
- PRDX1 (peroxiredoxin 1)
- TUBA3E (tubulin alpha 3e)
- CCT3 (chaperonin containing TCP1 subunit 3)
- HSPA6 (heat shock protein family A (Hsp70) member 6)
- IQGAP1 (IQ motif containing GTPase activating protein 1)
- HSPB1 (heat shock protein family B (small) member 1)
- TBC1D7 (TBC1 domain family member 7)
- HNRNPU (heterogeneous nuclear ribonucleoprotein U)
- ACTC1 (actin alpha cardiac muscle 1)
- MATR3 (matrin 3)
- SFN (stratifin)
- TRIM28 (tripartite motif containing 28)
- C4B (complement C4B (Chido/Rodgers blood group))
- SERPINB4 (serpin family B member 4)
- HNRNPC (heterogeneous nuclear ribonucleoprotein C)
- DDX5 (DEAD-box helicase 5)
- HSPA5 (heat shock protein family A (Hsp70) member 5)
- TBC1D4 (TBC1 domain family member 4)
- KCTD9 (potassium channel tetramerization domain containing 9)
- HSPA2 (heat shock protein family A (Hsp70) member 2)
- S100A9 (S100 calcium binding protein A9)

Gene set: BL5039 (CHD9)
